# interleukin-27 binding (GO:0045513)

Organism: Homo sapiens
Source: miEAA, GO Annotations indirect mature

microRNAs (3):
- hsa-miR-21-5p
- hsa-miR-26b-5p
- hsa-miR-10a-5p
